Organism: Homo sapiens
Source: Harmonizome dataset CCLE Cell Line Gene Mutation Profiles
Set type: cell line
Association: gene-cell line associations by mutation of gene in cell line
Measurement: gene mutation by hybrid capture sequencing

Genes (78):
ADAM17, ADAM28, ADGRG4, AKAP12, ALPK1, AURKC, BCR, BLM, BMP4, BTG1, CACNB2, CD44, CDKL4, CEP43, CHD1, CHRNA5, CLTCL1, CTBP2, CXCL12, DACH1, DAPK2, DYRK1A, EDN1, EPHA4, EPHA6,
FN1, FOXP1, GRIA3, HNF1A, HSP90B1, INPP4B, ITPR2, KAT6A, KLK7, LAMA1, LATS2, MAML3, MAP3K1, MAP3K14, MAPK8, NCAM1, NCOA4, NDE1, NEK3, NFIA, NR1H2, PASK, PAX3, PDE4DIP, PDK4,
PER1, PGR, PIK3C2A, PMS1, PPARGC1A, PRKCA, PRKDC, RASGRF1, RECQL4, SKP2, STAT1, STK25, TAF1L, TEC, TLK1, TMEM123, TNIK, TNNI3K, TOP2B, TP53, TP63, TPM3, TRIP11, TRPS1, TTN,
VEGFC, WDHD1, YES1

Gene list: UT7
Human acute myeloid leukemia established from the bone marrow of a 64-year-old man with acute myeloid leukemia (AML M7) at diagnosis in 1988; cells are constitutively cytokine-dependent and responsive to various cytokines. (BRENDA Tissue and Enzyme Source Ontology, BTO_0000960)
